Disease: PARAGANGLIOMA AND GASTRIC STROMAL SARCOMA
Species: Homo sapiens
Database: DisGeNET, all sources
UMLS: C1847319
Class: Disease or Syndrome

Score 0.3 or more (6):
SDHB, SDHD, SDHC, TP53, VHL, TMEM127

Score below 0.1, mostly text-mined (14):
- CDKN1B (cyclin dependent kinase inhibitor 1B)
- IFI27 (interferon alpha inducible protein 27)
- MEN1 (menin 1)
- PDGFRA (platelet derived growth factor receptor alpha)
- PSMD9 (proteasome 26S subunit, non-ATPase 9)
- PDE8B (phosphodiesterase 8B)
- AIP (AHR interacting HSP90 co-chaperone)
- ZNRD2 (zinc ribbon domain containing 2)
- DCTN6 (dynactin subunit 6)
- PDE11A (phosphodiesterase 11A)
- TMED7 (transmembrane p24 trafficking protein 7)
- TICAM2 (TIR domain containing adaptor molecule 2)
- TMED7-TICAM2 (TMED7-TICAM2 readthrough)
- H3P23 (H3 histone pseudogene 23)
